# phosphoribosylpyrophosphate synthetase superactivity

Organism: Caenorhabditis elegans
Source: Alliance of Genome Resources disease annotations
Evidence codes: IEA electronic annotation

An inherited metabolic disorder characterized by increased synthesis of phosphoribosylpyrophosphate resulting in increased production of uric acid and purine that has material basis in X-linked recessive inheritance of mutations in PRPS1 on Xq22.3 that result in increased activity of the gene. The mild form of the disease has late-juvenile or early adult onset while the more severe form has infantile or early-childhood onset.

Associated genes (1):
- prps-1 (ribose-phosphate diphosphokinase): implicated via orthology, IEA based on PRPS1 (Hsa)

Identifier: DOID:0111260
Synonyms: gout, PRPS-related; PRPP synthetase superactivity; PRPS1 superactivity
Parent terms: is a X-linked recessive disease; is a purine-pyrimidine metabolic disorder
